Organism: Homo sapiens
Source: GTRD 20.06 (part 4 of 4)
Method: at least one ChIP-seq meta-cluster of the factor in the promoter, -1000 to +100 bp from the transcription start site

Bound genes, continued:
LIMD1, MZB1, ENSG00000230555, RPL19P14, PHKG2, AL161937.1, STAU2-AS1, TNIP2, MPHOSPH6, ACTR1B, ENSG00000177337, SMG7, ZFP90, TNFRSF12A, NR3C1P1, ECSIT, LOC105373418, ANAPC11, AC083880.1, AC068792.1, P4HA2, GH2, GLIPR1L2, SLCO2B1, ENSG00000230216,
FN3K, GGCX, RPUSD3, IDNK, ELN, TMEM140, GSTM4, HEXB, TYMS, BCL2L1-AS1, ARHGEF37, TTC7B-AS1, UQCC1, ENSG00000280152, PPP1R7, ZNF670-ZNF695, NAA10, ZNF629, ENSG00000281674, ENSG00000224086, PHF6, TSNAX, STAR, JMJD7, ENSG00000228404,
HOXB3, CFAP58, LINC00240, SGK3, NAV2, KCNN4, FAM86FP, ENSG00000258325, SNX1, BET1L, TMEM183A, MINDY2, SMAD5, GAS2L1P2, PTPN18, AMER1, AC120498.9, TMEM8B, CITED2, ENSG00000273674, CCDC78, ATP6V1E1, SP5, PTEN, GABPB2,
ENSG00000213160, RRP7A, AC074286.1, SUGCT-AS1, ENSG00000227953, CRADD-AS1, PUM2, STRIP1, SLC30A2, ENSG00000130703, EEF1D, POGK, ADSS1, ENSG00000282993, SPN, AL353622.2, SYF2, ENSG00000263809, MIR130AHG, SLC39A14, NPC1, PMM1, UQCRH, MIR6081, LOC100422325,
OR10H3, MIR4665, ENSG00000262481, CLCC1, RPL19P3, BCOR, CISD1, AC009133.2, ENSG00000230731, SCG3, C1orf174, DENND5B-AS1, SP7, LOC105379699, ORC1, SELENON, TRA2A, CENPM, ENSG00000266473, STAG1-DT, HLCS, TIMP2, CFAP210, ENSG00000231100, PKIG,
ENSG00000279427, ENSG00000250195, IL18R1, GTF2A2, AL022067.1, TSKU, TSEN54, ENSG00000269026, TOMM40L, ENSG00000262879, SLC35B4, MATR3, LYPD6, MYO1C, WDR7, SWI5, ICMT, PAN2, AC100791.1, C19orf44, TFCP2, JMJD7-PLA2G4B, PNRC2, INO80C, CYTH1,
TEX38, PLK3, NRXN2, TTYH2, DNAJC8, FLAD1, WDR72, C17orf113, ARHGAP1, TTL, RPL36AP47, MIF4GD, MIR6854, SNRNP200, LEMD3, ENSG00000258728, IGFBP3, CZIB, PRKD1, MIR615, AC006449.6, ENSG00000267179, AC018761.3, ATF5, DNASE2B,
SLX4IP, COPS7A, CLP1, OR1S2, GTPBP6, HTD2, FARSA, GM2A, PMS2P3, SCP2, SIN3A, SPAG7, CHRD, NEFM, SPOCD1, PITHD1, USP48, NHEJ1, LSM12, AL445248.1, PDZD2, SKA3, BYSL, IKZF4, CREBRF,
CD82, ENSG00000261239, FAT4, PRPF3, AC110603.1, TRIM35, CACFD1, AC245452.5, SLC37A2, KRIT1, BAZ2A, HERPUD2-AS1, H2BC12, ENSG00000259405, AP000553.2, METTL1, METRN, INTS9, NTAN1, AMOTL1, ZNF524, ENSG00000258704, KCTD2, DYNC1LI2, RCN1,
NPDC1, MRPL21, PPM1F, REPIN1-AS1, NUCB1, PDGFRA, WNT10A, TACC3, DRGX, ENSG00000273004, APH1B, MACIR, TMEM43, CUTA, GTSE1-DT, HHIP-AS1, EMX2OS, C1orf167-AS1, TBC1D9B, ECM1, ULBP3, CLASP1, SRSF3, ABHD14B, NDUFAF8,
CD55, SPEF2, AC010538.1, NCAM1-AS2, ANTXR2, AL928921.1, PRMT5, LINC01777, ARMC1, LINC01819, AGFG1, JPX, RNVU1-23, CROCCP3, AC092295.1, SRXN1, SMIM24, ENSG00000272762, ENSG00000230593, GTF2IRD2B, AL161785.2, PXMP4, LIG1, LOC105372480, HIPK2,
TDG, HMHB1, ANK2, MAP4K5, LOC105374593, CKS1B, PDK4, NUDT3, AC074212.1, APRT, CCDC71L, HMG20A, HSPA1B, RFC1, NDUFB2, PADI1, KLK1, RAN, NUTM1, SEC11C, WDR13, PAGR1, LSM10, SLC39A11, C6orf118,
AXDND1, ZNF24, TEFM, AOPEP, DEK, SNX29, VMA22, EML3, AL031123.2, FGFR4, ARHGEF6, SBK2, KYAT1, EMC7, UBE2L6, CBR3, RPL22P19, COA1, ENSG00000251108, ENSG00000268643, ORAI1, NXF1, AKIRIN1, TMEM50B, SLC29A2,
ENSG00000279259, FAM53A, CKAP2, TENT4A, HMGCS1, POLR2B, SCART1, RTTN, UBTD1, RNF170, PLA2R1, DXO, TIAL1, DLAT, RABEPK, RNF40, E2F6, NR2F6, ZNF619, ENSG00000271119, LEPROTL1, DDIAS, PKN2-AS1, BANP, RNU6-135P,
KCTD21, ENSG00000217631, RBM42, HNRNPLP1, COL28A1, HSFY1P1, IGHMBP2, SPIRE2, ZNF710, CBLL1, LDLRAD2, TBCD, RASSF4, DHRS9, SCUBE1-AS1, ANKRD55-AS1, LMLN, CETN3-AS1, AC012560.1, ZC3H14, DUS4L, EXD2, VTI1A, PGAP4, ENSG00000171483,
TSPOAP1, TCAM1P, PDPK1, GPX3, RFX5, SLC38A10, VPS13D, ERBB2, SPIN3, NCBP3, LRRC34, ENSG00000232391, FRMD6, CCT8, TUBA4A, ENSG00000249772, HEXA-AS1, LNCTAM34A, BBS10, GIN1, ZMYND8, WASL-DT, CDCA7L, SURF6, CLASRP,
ZSCAN9, RAB7B, IMMT, SYT12, FBXO38, TNFRSF10A, ARHGEF11, RAB25, C1orf122, ITSN1, ENSG00000280303, B4GALT4, VMP1, OR52N4, GIPR, EPG5, GSTA4, ENSG00000260342, ENSG00000262492, CTSL, NDRG3, DRG2, API5, AC092069.1, HSD17B11,
RAD51D, TPRXL, ITGA7, LINC01600, AC073896.3, GGCTP1, ENSG00000226301, PRSS23, ANKRD39, SACK1D, DBNDD2, EHD2, GAL3ST1, MIEF2, SEC13, NUDT7, LOC124903852, NEMP1, TMEM161A, ICA1L, ZNF274, PRELID2, TARS2, NARF-AS2, MYO7A,
AL160291.1, MTHFS, AC073050.1, MECR, ACTA2, ENSG00000224001, EXOC3L4, TTC7A, LINC01567, ABCA17P, AC095057.2, CCDC117, NLRP1, IL4I1, CCDC9, EXD3, JUN, IGLV1-36, SGK1, ZNF621, IMPA1, DGCR8, USP7-AS1, TRPV4, WWP2,
AC106795.2, ATG5, OSBPL6, TOR1AIP2, ENSG00000232622, SMOC1, AL022100.2, ENSG00000232885, RABGAP1, AC009086.2, CDC16, PLBD2, TBX18, SRP14-DT, AC242426.3, MOSPD3, ADGRE5, ZNF594-DT, SNHG12, ITM2BP1, CDK4, SPHK2, LOC105378333, DOK7, NAPA,
PPP2R5A, STUB1-DT, CTBS, ZFAND5, TTLL9, MIS18BP1, HMG20B, ELAVL1, TNFSF10, RAB11FIP3, ADAR, SUPT4H1, DNAJC17, FGF17, SGSM1, ZNF235, AKAP17A, ENSG00000228144, KDM5C, TSPAN12, FGFRL1, ABCB9, MEF2C, VWDE, RPL7AP51,
SF3A3P1, RNF20, ROCK1, LOC100507250, AP001267.1, DNAJB4, DLL4, MNMIP1, ENSG00000258813, TNFAIP3, DNMT3A, LINC02941, DLGAP1, TANK, DPM1, MIR1256, RPL34P16, ENSG00000280186, USP32, AC011445.1, C4orf46, REXO1, LINC02980, CNTNAP2, BCRP8,
TRAF6, ADAT3, LOC613206, ZNF839, CHD9, MIR4259, PMS2P4, ITGB3BP, TTLL3, ABCA3, MYO6, OR6C1, ERG28, KLHDC8B, MMADHC-DT, FSTL3, ZC3HAV1, AHCTF1, PPP1R12C, MIR429, AC125494.1, CASC3, CIDEC, SHANK1, CSF2RBP1,
KIAA2013, OR5BQ1P, PITPNB, SEL1L3, HSPB2, MMP28, C16orf95, TRIM14, L3MBTL3, ENSG00000202216, AL354836.1, MEGF8, STYK1, SLC38A6, RNU6-1046P, IP6K3, AATBC, INTS3, TCN2, IFITM3, TMEM255B, LOC124902280, HDAC3, DDRGK1, LOC124900246,
ENSG00000163602, GLB1, PCOLCE, CREM, ENSG00000250222, TRPV6, ENSG00000234678, NNMT, ENSG00000256591, E4F1, RNA5SP236, RNU7-23P, AGL, GGA2, AHCY, GABBR1, MSH5-SAPCD1, ZNF746, FASN, ENSG00000111671, CCDC9B, SMG7-AS1, CHMP3-AS1, IFT57, CD68,
ULK4, TXN2, MIR4497, SLC44A1, ENSA, DNAJC27, ENSG00000280054, TATDN3, CDC42SE2, KANTR, WDR5B, CAB39, AC090617.1, PPP1CA, ENSG00000237004, PYURF, CRLF2, MTRR, LYSMD1, LETM2, PPP1R27, PLXNA2, HIF3A, PPP1R37, ADAM8,
COSMOC, ADCY3, ENSG00000270982, CCDC174, RPLP0, LINC00908, C2CD5, H1-2, LINC02751, TROAP, ESRRA, BSG, NAV1, ENSG00000255439, THRAP3, AC106028.2, LINC00570, TNS4, NDUFB4, HIKESHI, AC112907.1, TNRC6C-AS1, CCL25, AIG1P1, CLOCK,
MAN2B2, MAT1A, TMEM191A, GPC6, DOHH, SMIM12, DNAJC6, XKR9, FGD5-AS1, DDX54, ZNF555, ENSG00000235021, RP9P, ANKRD50, ACTL8, KDELR1, NEK3, SLAIN2, CRYBB1, SEPTIN5, ESCO1, TSEN15, COPS2, RNASEH2A, CTXN1,
CAMK1, FOXL1, SLC5A6, AL020997.3, CHLSN, ARL15, RPL23AP79, RPA2, METTL14-DT, TAF6, ERN1, AL359752.1, CFAP119, PSMC3, NTRK1, WHR1, TMEM248, ENSG00000244060, ZNF688, KCTD13, BCR, NDUFB1P2, ENSG00000245156, HGH1, IQCH-AS1,
BCL2L11, ENSG00000228174, R3HDM4, ENSG00000223745, DENND3-AS1, SRSF11, SNAP25, AP3B1, NCOA7, DMPK, CCDC86, COL17A1, MIR1273C, TEN1, NR3C1, POMT2, HSD17B4, PRLH, LOC124900516, AC008897.2, STOX1, ENSG00000229282, MRPS31, ELMOD3, IL27RA,
TEAD1, TACO1, HILPDA, ENSG00000266929, ADIPOR2, SART1, SUCO, SLC48A1, ENSG00000279066, FASTKD2, PABPC1, CDC42BPG, ENSG00000214772, MTCL2, ANO10, GPX5, MARCHF3, SUN1, DARS1-AS1, ZNF606, ABHD8, GBA1LP, PHF20, MANBA, JUP,
FALEC, NRF1, LRRC25, UVRAG, LOC101927993, KIF13A, ICMT-DT, ENSG00000259459, LINC01844, SEPTIN9-DT, SEMA3B, MAGI2, SLC12A7, RAB11FIP5, MAPK11, IFITM9P, IGHVII-60-1, GNPNAT1, SLC20A2, BRAF, BPNT1, MRPL2, RIOX1, MICAL2, ENSG00000266824,
SSR4P1, CACUL1, ENSG00000233108, TMEM59, DHX29, DEPDC1B, RNA5SP429, RNF38, PPCS, MIR378E, STAG1, USP45, PTPRC, GNB5, ENSG00000234121, MRPL58, MARK2, TEX19, MAPK8IP3, LOC729254, TMEM242, Z99572.1, FRYL, ERV3-1, SLC38A2,
DDX59, FEM1A, C1orf198, AKR1B1, ENSG00000280163, MDM4, ENSG00000270578, ENSG00000249650, CCL27, PRR7, MIR4505, ENSG00000230641, NASP, STARD7, GUK1, ZBTB40, ENSG00000236540, ENSG00000267385, SLC26A4, COPA, INSIG2, LINC00917, PPWD1, NQO1-DT, KIF9,
SREBF1, ZNF226, MON1A, SH3BP1, CACNA1I, PCBD2, ENSG00000203761, AC020910.5, BEST1, AP002807.1, CENPS, ITPKC, PERP, ENSG00000229858, HSPB2-C11orf52, ZNF623, MED20, C8orf74, CMTR2, AC009487.3, SFXN4, ZNF749, SH3PXD2B, ADCK5, SLC29A3,
MICA, PACS1, VSTM4, ZNF83, SCO2, FUS, MAGED2, EIF2AK1, ATP11A, TUBGCP5, FAM114A2, HPN, SYNC, GPRIN2, NDUFS5, USP35, SLC71A1, PWWP3A, RNF187, AC113189.1, ENSG00000251604, RAPGEF4, PLIN5, KIF17, FGF13,
TCF4, RNU6-189P, ENSG00000281501, KDM2B, PARGP1, TMCO4, CDK1, AGO2, APOE, RPL10A, INTS8, AL359258.2, AF067845.5, EP400, FAM13A, NRL, NANS, ZFAND4, GPX6, DCTN2, AP001178.1, ACP2, RFTN1, HSPBP1, ALDH3B2,
ENSG00000229388, ENSG00000214347, CFAP126, DEAF1, COL1A1, TRIB3, ENSG00000251537, ENSG00000232105, TIFA, ENSG00000223734, YAP1, MT-ND2, TREX2, LOC105375924, AC092994.1, ENSG00000272410, VRK3, HTATIP2, RNF167, ARFGAP2, RASA1, CTTNBP2, LINC02028, AL391421.1, LINC01970,
TRAJ2, GINS1, CUTC, AC024267.6, MTSS2, CLUL1, CRLF3, CEBPG, AL138831.1, CHST12, ZNF611, TLCD5, ASB5, VSTM2L, AC108462.1, CFB, PLIN2, TEX53, UTP15, RILPL2, DDIT3, ENOSF1, GOLGA4, ENSG00000229539, ST7-OT4,
RN7SL391P, MAP3K20, EIF3F, ENSG00000236118, RN7SL828P, PTPRA, CD276, MTX1, HSD17B1, RPL31P15, BAIAP3, TRAV16, BUD13, ZNF767P, SNORA57, ENSG00000248503, THBS4-AS1, BMPR2, NFIB, CTRC, CDYL, H2BC16P, USO1, AC010894.3, MIR5189,
ZNF766, SYVN1, SIPA1L3, LOC100287498, ENSG00000232022, SOCS7, LINC02777, LUCAT1, EGFL8, FLJ33534, KLHDC9, LATS1, PANK2, PTCD1, PUM1, SPATA31G1, TMEM98, SHANK2, SHOC1, RAG1, LOC102724877, ENSG00000230866, ARHGEF2-AS1, TEX261, POMGNT1,
NCAPD2, GPBP1L1, KIF22, TLCD2, MIR4462, FADS1, HYAL1, CCZ1B, PKM, NUBP2, SLC5A5, FADS2, SASH1, ATF2, BBS9, PDLIM4, LINC00933, QKI, ZNF205, ZPLD2P, EMC2, SLC16A7, DUSP29, LINS1, TLCD4,
ZNF580, SNORD13, ECT2, ELK3, ENSG00000235058, C4orf36, CCDC171, NIBAN2, NFE2, EIF4ENIF1, ENSG00000226419, ENSG00000249967, GPR176, PIK3CD, CLN3, C1orf167, VKORC1, SLC35A4, NMD3, MIR1238, TAF1D, POLD1, SIDT2, PDE4C, KAAG1,
ENSG00000219163, ENSG00000272524, OAS1, UFSP1, NEDD1, KCNA10, SH3RF2, ZNF410, MIF4GD-DT, PKD1L2, PDSS2, PDP2, CDR2L, C1orf216, ENSG00000256464, ACVR2B-AS1, ENSG00000236636, MARCHF6, GLG1, SS18, TTBK2, MIR4466, ABCC5, RPL8P5, LRRC59,
AC008443.3, ZNF446, IFT81, CD209, WDR87, OBSL1, ENSG00000203709, ENSG00000248846, CA13, STXBP3, ENSG00000229291, TLE2, AC002511.2, ENSG00000260239, ENSG00000234983, ENSG00000256282, KBTBD2, LOC100418723, SYCP2L, RIOK1, ENSG00000204709, ARHGEF19, THAP7, MIR4798, CHRNA5,
TRIM16, QARS1, ZBED11, GIT2, RNA5SP40, MYH10, ENSG00000256632, C6orf89, H2AC16, EPHA6, MYOM3, ECEL1P2, FEN1, USP1, MFGE8, UTRN, OSBPL5, RPL19, CEP20, CNOT12, DOCK7-DT, BCL2L15, RNU1-108P, WDR35-DT, ADNP2,
FLVCR1, FAAP100, RBX1, PRRT1, KIFC2, AHDC1, ANXA2, RPL18, DGKH, DHX30, MPC2, CCNL1, NCAM1, CHERP, ENTPD3-AS1, LINC00667, SON, RBM27-POU4F3, ELAPOR1, ZNF26, SASS6, IFT22, CDC42EP5, ARHGEF10, NCAPG2,
TOM1, KDM1A, TBC1D4, RDH14, ZGLP1, ABHD16A, ENSG00000197943, B3GNT2, CCDC187, CHCHD10, DRAM2, STK4-DT, SLC66A3, HPCAL1, ENSG00000256594, MYRF, SPINT2, ROR1, AC116025.2, NDC1, ATP1B3, AC233992.3, OPRL1, BAMBI, NIT2,
LITATS1, ZNF892, AL450468.2, PTGER1, TPRG1, ASCC3, HBZ, ENSG00000267314, PPIAP69, LINC03122, PTPRH, GRIA1, ENSG00000225506, CASC20, PTRH2, CFAP157, FBXL17, AGK-DT, ENSG00000245768, PPP1R12A, ACAT1, CFAP410, LINC02729, C6orf62, AC074327.1,
AC114956.3, CABYR, HRCT1, CAMK2G, SNORA7A, ENSG00000279363, DCXR-DT, SLIRP-OT1, VEZT, PISD, ENSG00000235910, ENSG00000256262, DGCR2, ANKRA2, CUL3, ENSG00000241146, TRAPPC4, ECE1, MIR185, ATAD2, DCAF6, LRFN4, CLN6, PHF1, AFG3L1P,
AC005523.2, AC242426.2, ENSG00000250061, COA6-AS1, AC009126.1, C3orf80, PNPLA2, KIAA2012, AC009812.1, ZCCHC2, AARSD1, PNPLA6, EIF4G1, MPPE1, BEND4, BCL2L13, ENSG00000259717, CYB5D2, SLC22A23, SLC25A37, EXPH5, CCNDBP1, NMT2, ENSG00000226608, DNASE1,
AC099541.1, ODC1, TRGV7, SMLR1, TRBV5-6, ZNF558, NUS1, HLA-DOB, CYP20A1, AL353708.1, ENSG00000271853, PRDM10, LINC01011, PDXDC1, RRBP1, RHPN2, DDX21, FZD1, TIGD6, UBA7, MIR3686, ZNF441, JCHAIN, MRPL54, H2BC15,
UTP25, ENSG00000259341, RBBP8, ENSG00000225193, SRGAP3, MGAT3, CHML, FER1L4, DIS3L, DCPS, CELA2B, SCIRT, LIG3, WFIKKN1, CROCCP2, DGKQ, ENSG00000231547, PRIM1, ZNF546, ALG6, STMN1, RASGEF1A, ITGA5, AC010333.3, ARID2,
LTN1, RRP15, AZIN1, SPTBN4, AL590714.1, ENSG00000254119, AC007663.3, RNF185, DNM1, SLC25A45, ACBD3, PM20D2, RPS8, SETD1B, LOC124904890, AL109811.4, PDE3B, ING3, CFAP298-TCP10L, KNSTRN, NUDCD3, CASP10, TSSK2, ENSG00000267154, RNF41,
AP3M2, FTL, ENSG00000283366, ZNF184, NUBPL, ENSG00000277922, ZNF775, AC005256.1, MAP9, TTC23L, PAFAH1B3, RARRES1, NKTR, MIR4767, ACAA2, LINC02863, YPEL3, ERMAP, NBPF3, UBE4A, OGDH, CCDC22, UBQLN1, MCM7, TCFL5,
CNIH3, CDC25B, STK17B, ATP5F1A, MROH8, RNVU1-31, EFCAB13, RASSF3-AS1, AC005342.2, CSNK1G2, AL645941.1, CCAR1, TMEM87B, ELOF1, CDT1, PIP4P2, ARHGAP31-AS1, IMPDH2, TNFRSF11B, CTU1, RPL30P12, TIMP1, RNF215, SMCO4, C1QTNF6,
OR6F1, NUDT21, NBEAL1, C11orf52, LOC100288241, ATP5PB, AHNAK, MMS19, APBB3, ENSG00000224614, ZSWIM1, YARS2, MRGPRX1, PLEKHO2, EML6, INKA1, NRROS, CD83, RHOBTB2, AC005224.1, MRPS15, ENSG00000279933, ENSG00000225727, TCF19, PSMB9,
SMYD2, BCL7B, LY96, SNHG17, NFKB1, RN7SKP130, MIR3613, LINC02844, ENOX2, TM9SF3, KLHL13, ENSG00000281855, DAB1, NAB2, RN7SKP15, KDF1, ERO1A, CDHR3, DCTPP1, TSPAN3, JUND, PROCR, USP4, RPS24, IDH1,
CNEP1R1, LINC03021, SSBP1, AL691432.2, PDK3, ROPN1B, TERF2, TENT2, NDUFB9, CCDC28B, NSD3, MIR22HG, CPVL, CEP104, RPS3AP26, GPR143, LCN6, AC022201.2, SLC25A19, ENSG00000266913, ANKRD31, ARMC3, DHRS11, ESF1, RPL23AP15,
ENSG00000280439, CD2BP2, AKAP8L, ENSG00000234521, ZNF500, ENSG00000272980, RPS19P2, SLC3A2, MT-TI, SDAD1, ZNF367, LTBP3, LRRC37A3, MICOS10, TMEM150B, DCPH1, MZT2A, MIR548AQ, SNORD24, STK4, GPANK1, ENSG00000232750, NHP2, CD300LB, CNR2,
CCNG2, MYC, FAM8A1, ATP10D, PRPF40B, ELOVL6, PPP1R13L, ERI2, OGA, ZNF721, KANSL2, UNC13A, ENSG00000255144, SUFU, IDH3A, CCDC125, ENSG00000237978, RNA5SP122, RRAS, DIAPH1-AS1, NFIL3, ENSG00000269533, ROCK2, ZCCHC7, ENSG00000229647,
AHCYL2, ZNF408, SNX30, ARMC7, STRN3, ABI1, ASAH1, AC096996.2, BIVM, PA2G4, MAIP1, TP53I11, C6orf136, PKP4, SLC2A1, CSNK1E, ENSG00000228407, GPR199P, RGL2, GABPB1, PIAS4, NF1, AP003419.3, TIMM9, VAT1,
INTS11, SRR, ATP6V0E2, PLD6, TRIP4, TXNDC11, ATP5PF, ENSG00000215440, TMEM229B, MDC1, VPS13B, URM1, IRF8, SRP14P5, WASHC4, LEPR, NOS3, ZMYM4, CBX7, MSH5, ARL2-SNX15, DNAAF4, ENSG00000260899, ACOT13, MIR193BHG,
AMANZI, PPAN, APAF1, ENSG00000251105, AL139286.2, MTA1, MAOA, PRPF38AP2, UBXN10, PFDN4, AC027307.1, SCAMP2, AGPAT2, ETFA, SLC2A4RG, AC092720.1, ENSG00000105793, AL139412.1, RNA5SP428, MIR4274, KRTAP5-AS1, ACVRL1, PIGBOS1, FZD9, ZNF428,
MAP2K2, AL357033.3, NFE2L1, SNORA23, THAP9, POU2F1, ENSG00000270332, ENSG00000179460, CSHL1, ENSG00000248884, C5AR1, SSB, CDK7, ADSS2, EYA2-AS1, MYADM, CLUHP3, LINC02763, UBE2E1, SIGLEC6, ENSG00000258863, CENPV, ATG14, EHBP1, RAD54L,
LGALS1, ACOT7, ASAP2, SPRY4, NKPD1, MRNIP, COLGALT1, RGS14, DENND3, CSPP1, CLMN, SFI1, MSL1, PCID2, NME6, IMPDH1, STAP2, NME1-NME2, RBM12B, ENSG00000250441, ATRN, SLC22A8, ADGRB2, FEZ2, CCDC106,
MINDY1, BCL2L12, TMEM18, CACNA1G-AS1, BCAR1, ENSG00000268186, MIER3, HNRNPCP8, SMCO1, TPK1, GDPD3, BCS1L, FBXO34-AS1, CCDC136, HLA-G, ENSG00000228791, TRIM17, GRIK4, MYD88, FGF5, C11orf24, ZNF502, FBN3, MAN2B1, RNVU1-4,
AC010761.6, FUZ, HOXC10, ENSG00000231170, ENSG00000279164, VNN2, PIGR, AC090826.2, MTCYBP42, ENSG00000255050, LOC101927344, ZNF200, GSK3B-DT, SLMAP, ENSG00000278922, MYO15A, CEP89, ZNF480, CPQ, ELK4, APPBP2, MRPL44, SAP30BP, GAPDH, UFC1,
EIF2A, MSS51, SNRPE, GNS, ENSG00000197536, RNU4-21P, IGLV7-43, AC018685.1, ENSG00000282996, H2BC13, NAA40, DRG1, MTLN, TMEM131, CMTM3, ZNF77, IL40, AP001429.1, BRD4, MBLAC2, CARD10, AC008537.4, KAT7, ENSG00000217862, DLG5,
EEF1A2, CNST, FRG1HP, NOL11, AC106820.3, DCAF16, LBR, ZNF638, RAB14, POMT1, ENSG00000220804, CHFR, HTRA1, AC109460.1, LOC124906712, KLHDC2, TMEM253, USP53, THEM4, ENSG00000248278, ENSG00000181222, RAD51-AS1, LY6G5C, MPP3, PPAT,
ATP5MF, AP1M2, PDXP, SARS2, AC006547.3, A4GALT, ATP8B2, UBXN7, AC016907.2, ZNF276, METTL21A, DAP-DT, CABLES2, DIAPH2, CLPTM1, GOLGA5, HEMK2, AL357078.1, GATAD2A, ADNP-AS1, SLEAR, TRMT1, SATB1, MIR3178, FIZ1,
AC011445.2, ENSG00000267477, ORC6, CREB3L2, CLPP, THAP1, CTTN, RXRA, GNA12, PIGL, ENSG00000259244, HSPA1A, DPH3, AC096642.1, CHID1, ENSG00000225505, PICALM, RASA4, REPIN1, MIR5194, UBE2F-SCLY, EEPD1, NFIC, ZNF324, LRRC37A17P,
ENSG00000223799, BCL7A, IGFBP7, EIF4G2, ENSG00000200243, UBXN1, PRR14, GRB2, RNU5E-6P, SPHK1, SNX30-DT, ZSCAN10, SORBS1, AL031665.2, ZP3, SPRY1, GGA3, UBXN4, TNK2, UBE2I, TONSL, RNU6-1301P, FTX, TMEM151B, PBX1-AS1,
PCSK6, THAP12, AAAS, GMIP, SCAMP5, SPA17, DDHD2, MBD4, FAM43A, KIAA1549, SDHAP3, PABPC4, BORCS8, LOC101928525, NDC80, EEF1AKMT1, USP31, OTX1, DMGDH, PRR3, TOE1, DGAT1, YPEL4, SEC24A, BX539320.1,
RSL24D1, SLC12A4, TARS3, DDIT4, MIR504, PES1, ZNF730, NCF4, ENSG00000227243, AC015574.1, CCL26, ARHGEF4, UBE3B, HDHD5, CREB3L4, ENSG00000229666, C1orf35, AL645939.4, OLMALINC, FLT3LG, RPS18, SLC22A5, RN7SKP114, APBA3, NFASC,
CNOT6L, RPL29, FGFR3P6, SNORA50C, NLRC5, UBAP2L, ZNF385C, TMEM143, HERPUD2, SLC51A, FBXO6, NEK7, ERLN, TNS2, TRAPPC2L, DAZAP1, CLDN5, AL138916.2, AL160408.5, PARVB, DPF2, RNU6-1154P, IGSF10, IFNAR2-IL10RB, LTBP4,
EPHB2, LINC01465, LINC03107, SUPT7L, ENSG00000272741, VIPAS39, DLGAP4, KIAA1755, SEPTIN7, RAB23, ENSG00000246334, RPL39L, LOC105371279, ZSCAN26, ENSG00000249209, HDLBP, TCF3, ENSG00000233643, TTC28-AS1, GORASP2, TLCD3A, RBAK-RBAKDN, ENSG00000248235, SAMD10, ENSG00000225551,
PANO1, FERMT1, WIPF1, SPATS2, PPP1R35, FBXL18, NRN1, SLC2A10, RAPGEF1, GADD45B, ACACA, RAP1GDS1, MYO18A, AMPD3, TMEM9B, AC009961.1, INTS6L, H2AZ2, MRPS34, CLIP4, TECPR1, LINC02982, BPIFB5P, PARK7, TRMT44,
ITGA4, NUDT13, AC128709.1, ZHX1-C8orf76, FTO, VTN, HEPH, H6PD, RN7SL697P, ZBTB39, SAT2, MIR3199-2, FKTN-AS1, HCG20, ABRACL, KIF3C, LINC01892, MRPL14, PPP6C, APC, ATP13A3, SIL1, BBLN, AC068473.5, TSLIG3B,
EXOC1, STXBP1, ENSG00000230287, PCBP1-AS1, AC118553.1, F2, GRK2, STAT3, CD19, ANAPC5, RASSF3, ENSG00000223908, ARFGEF1, ENSG00000232823, SEC31A, MYO1E, GTSE1, CAPN1, ENSG00000273270, SRRM2, ABHD14A-ACY1, MIR3926-2, HELQ, MAPKBP1, NOL3,
MBOAT1, GALT, ENSG00000236153, PPP1R15B, ENSG00000111780, MIR6816, TAFA2, MED11, COXFA4L2, AL022313.2, ENSG00000278408, ENSG00000281548, SOX12, AC104984.1, IRAG1, QTRT2, FAM161A, UAP1, PUS7L, B3GNT3, ZNF101, STPG2, NQO2-AS1, DYNC2I1, APLNR,
RNA5SP449, SLC33A1, RTEL1, TRPT1, PHKB, ATP6V1E2, DDX42, F12, TBPL1, PSME2, NR6A1, RWDD1, ENSG00000267484, NECAB3, ZNF354A, ENSG00000188185, CARD6, MAD1L1, EDAR, LOC105370047, AL358334.1, POLDIP3, CHST6, FAM193B, CCT5,
VIRMA, PTK2B, ENSG00000279689, ERF, UBE2S, LINC02615, HDHD5-AS1, SCAMP4, HP1BP3, JARID2, CCDC18, RTN4R, RAPGEF3, ENSG00000174912, ZMIZ1, ENSG00000260285, TMPPE, LILRB1, CDC42BPA, BDP1, ENSG00000270775, RN7SL45P, OGFOD2, ZNF281, BAG5,
ENSG00000283189, TTC28, ZNF250, SLC27A4, SYS1-DBNDD2, ENSG00000223791, LIMS1, CACNB4, ENSG00000237980, RNU6ATAC, SDCBP2, ATP4A, ENSG00000224916, SH3GLB2, NECAB2, PRKAR1B, ERVK3-1, MGAT5B, SLC4A2, IGLV2-28, ACVR2B, FGFR1OP2, PLAU, ZNF572, PIK3C2B,
AL034428.1, RWDD2B, CHD2, SLC31A1, IQGAP2, LPGAT1-AS1, RLF, KRT15, USF3, CNGA4, MRGBP, ENSG00000251675, MRPL45, PLEKHH1, CSKMT, CBX3, EFNA5, CCDC163, PCGF2, TMBIM4, UBE2M, FBLIM1, SDHC, RFESD, PLEKHG4,
RASGRP4, ADAMTS14, MAP1LC3B, ENSG00000271538, SMAD3, ZNF551, ENSG00000228044, KLHL17, INTS13, YKT6, ENSG00000279502, CXXC1, AUNIP, STX16, TIMM22, SPRED3, PCGF5, ALG3, AC012368.1, AC011450.1, HOMER1, ZNF136, FAM185A, AC131934.1, CAMK2D,
COX5BP2, SYMPK, PPIB, AC051619.8, ZNF57, MIR1470, CCNB2, RPL21P49, CIC, ZNF121, TLN1, ANTKMT, LPXN, RPH3AL, MIR3681HG, LINC01016, RNA5SP481, RICTOR, PPIL1, AC093904.1, PYGM, CCDC194, RBM27, AC006372.2, WNT2B,
ENSG00000258457, YTHDF2, MIR3193, WNK1, ILF3, RWDD2A, AP001107.3, MIR4521, STT3B, BLTP3A, KIFC1, RBM47, RPP14, RWDD3-DT, FARP2, ENSG00000279140, ZSCAN30, PCSK6-AS1, SOD2, TTI2, SNORD54, ENSG00000227406, CAPS2, MAML3, CNOT8,
TMSB10, PTGDR2, CPT2, ZNF296, BLVRB, NARF, JPH3, ECI2, LPIN3, PLS3, RPF2, WAS, AP2A2, SUPV3L1, SLC4A10, POGLUT3, CSAD, CSTF2T, TMC8, ZNF653, ENSG00000280420, SPEG, MIDEAS, BATF2, MIR3928,
SLC25A1, EFEMP2, SLC25A32, CALB2, VPS33B-DT, FLJ13224, TPM1, ATE1, RUVBL2, RNF114, CCDC28A, ILK, LOC105369908, GASK1B, ENSG00000230769, CBX4, TSKU-AS1, DET1, AP3S2, SMG5, KRT7, ISG20L2, MPZ, ZEB2, DYNLRB1,
MEGF9, PPM1E, PPM1K, IL6, HMOX2, DAZAP2, LIPC, LASP1, LSM4, EVA1B, AC009120.5, MROH3P, KEAP1, GID8, TMEM37, ASF1B, AL122034.1, SLC39A10, AC005759.1, ENSG00000268858, LINC02757, DPH5-DT, ENSG00000267583, SPAG4, SEPTIN1,
FAM131A, LINC01700, PFDN5, NSUN7, PUSL1, SLC35A3, HMBS, PGLS-DT, ZNF804B, DFFB, WNT1, AC079015.1, U2AF2, NIPSNAP2, ENSG00000206120, GNA11, PLA2G4C-AS1, TAF12, CLN8-AS1, OPA1, RAB2B, GRHL3, MT-TM, RBM11P1, PI4K2B,
UQCC3, ENSG00000263627, ENSG00000196096, MFSD11, ENSG00000223519, RPGRIP1L, UBXN2A, CHRNA3, TJP3, IFT88, ENSG00000268957, GUSB, TAPBP, AC022784.2, ZNF627, ZNF706, SYNGR3, GPR17, RNA5SP155, ALPK1, TAGLN2, AC106894.1, GSTCD, AC016257.1, PEX11B,
DRAP1, AC137579.2, MOCS2, ENSG00000270914, ENSG00000279166, ZBED4, LOC101929408, BZW1, MAP4K1, TRDMT1, DNPEP, TPT1, SYT17, NAALADL2, IL12RB2, GZF1, GH1, RNU6-343P, SLC35D1, RHOBTB3, FSCN1, SH2B3, TAF6L, G3BP2, LOC105372725,
TMEM54, KIN, ENSG00000258104

Factor: CHD4 (chromodomain helicase DNA binding protein 4)
